MYC 19829295 ChIP-Seq ESCs Human
Homo sapiens, Enrichr library ChEA 2022

Study: PMID:19829295
Set type: target genes near binding peaks of a transcription factor in ChIP experiments
Resource: https://maayanlab.cloud/chea3/

Genes (1572):
A2ML1, A4GALT, A4GNT, AAGAB, ABCA7, ABCD4, ABCG5, ABHD14A, ABLIM2, ACAA2, ACAP2, ACBD6, ACER1, ACP1, ACP2, ACP6, ACRV1, ACSL3, ACTL6A, ACTN1, ACTN3, ACVRL1, ACYP2, ADAM7, ADAMTS20,
ADCK5, ADCY3, ADCYAP1, ADD1, ADH4, ADHFE1, AFF1, AFF4, AFM, AFMID, AFTPH, AGBL5, AGER, AGT, AGXT, AHNAK, AIG1, AK2, AKNAD1, AKTIP, ALAS1, ALDH3B1, ALG6, ALG9, ALPK3,
ALX3, AMDHD2, AMOTL1, ANKH, ANKHD1, ANKLE1, ANKRD10, ANKRD17, ANKRD22, ANKRD33B, ANKRD36B, ANO1, ANP32B, AP2M1, AP3B2, APBB2, APLNR, APOB, APOBEC3G, APOC2, APOC3, APOF, APOH, APOL5, ARF1,
ARF6, ARG2, ARHGAP10, ARHGAP11B, ARHGEF33, ARHGEF9, ARID1A, ARID3A, ARL11, ARL14, ARL15, ARL17B, ARL2, ARL5B, ARMC6, ARMCX1, ART3, ASAP2, ASB16, ASIP, ASMTL, ATF7, ATG9A, ATP13A5, ATP2B3,
ATP2C1, ATP2C2, ATP6V1B1, ATP6V1F, ATP8A2, ATP8B2, ATP8B3, ATRIP, ATXN7, AURKA, AWAT2, AXIN1, B3GALT1, B3GALT4, B3GALT5, B3GAT3, B4GALT5, BAG3, BAIAP2L1, BANF2, BANP, BARHL2, BBS5, BCAR3, BCHE,
BCL3, BCLAF1, BGLAP, BHLHE23, BLK, BLM, BNC2, BNIPL, BRD8, BRPF3, BRSK2, BSG, BTBD2, BTD, BTN3A3, BTNL3, C1QB, C1QTNF9, C1QTNF9B, C1S, C5, C7, CA6, CA7, CABIN1,
CABP2, CACNA1G, CACNA1I, CALCOCO1, CALCRL, CALR3, CALU, CAMK1, CAMK1D, CAMK1G, CAMK2G, CAMKK1, CANT1, CANX, CAPN9, CAPZB, CARD10, CARD14, CARD16, CASP5, CASP8AP2, CASQ1, CAST, CATSPER1, CATSPER2,
CATSPERB, CBX5, CBX6, CBY3, CCBE1, CCDC158, CCDC60, CCDC73, CCDC80, CCDC85A, CCL25, CCM2, CCND2, CCNL2, CCR4, CCR7, CCT3, CCT6A, CD14, CD151, CD164, CD1B, CD36, CD4, CDAN1,
CDC23, CDC37, CDH16, CDH17, CDHR2, CDHR3, CDKN1C, CDKN2D, CDKN3, CDNF, CEACAM18, CELA2B, CELSR1, CEND1, CENPB, CEP164, CEP170, CER1, CERKL, CETN3, CFHR3, CGB5, CGN, CHAD, CHD6,
CHMP2A, CHMP4C, CHP2, CHRM5, CHRNA10, CHRNA3, CHRNA6, CHST2, CIMAP1C, CISH, CKS2, CLCC1, CLDN15, CLDN16, CLDN20, CLDND2, CLEC16A, CLEC2L, CLEC4F, CLEC7A, CLIP3, CLPS, CLPX, CLU, CMAS,
CMC1, CMTM2, CMTM6, CNBD1, CNGB1, CNKSR3, CNNM1, CNPY2, COL11A2, COL22A1, COL27A1, COL5A1, COLEC10, COMMD2, COPS7A, COPZ2, CORO2A, COX10, COX19, COX4I1, COX6B2, COX7A1, CPA6, CPNE9, CPSF4L,
CR1, CRB2, CREB3L2, CRIM1, CRYAB, CRYBA1, CSF1R, CSGALNACT2, CSHL1, CSMD2, CSNK1A1L, CSPG5, CSRP3, CST11, CST2, CSTB, CTH, CTNND1, CTPS2, CTRL, CTSW, CUL1, CUL4A, CUL5, CUZD1,
CXADR, CXCL16, CYB5B, CYB5R3, CYP2A13, CYP2S1, CYP2W1, CYP4F2, CYP4F22, CYP4F8, CYP8B1, CYSLTR2, DACH1, DACT3, DAD1, DAGLB, DAOA, DARS2, DCAF6, DCST2, DCTPP1, DDHD2, DDIT3, DDT, DDX3X,
DDX3Y, DDX4, DDX49, DDX5, DEFA5, DEFB1, DEFB116, DEFB134, DEFB135, DEK, DENND1B, DENND2A, DENND4B, DENND5B, DHRS4L2, DHX33, DHX8, DKK3, DLGAP5, DLL4, DLX5, DMBX1, DMP1, DMPK, DMTF1,
DNA2, DNAH3, DNAI2, DNAJC14, DNAJC19, DNAJC21, DNAL4, DNLZ, DNM1L, DNM2, DNM3, DNMT1, DNMT3A, DNMT3L, DOC2B, DOCK1, DOCK9, DOK4, DOT1L, DPF1, DRC5, DRC8, DSC2, DSCAM, DSG4,
DST, DUSP1, DUSP11, DUSP2, DUSP22, DYNC1I2, E2F6, E4F1, ECHDC1, ECM2, ECT2, EDF1, EEF2, EEF2K, EFCAB6, EFCAB8, EFNA3, EFNB2, EGF, EGR2, EHHADH, EIF1AX, EIF2AK2, EIF2S2, EIF3L,
EIF4A3, EIF4E2, EIF4EBP1, ELAVL2, ELFN1, ELP4, EML5, EML6, ENAM, ENPP4, ENTPD6, EPC1, EPHA7, EPN1, EPO, ERBB3, ERCC4, ERP44, ESYT1, ETAA1, ETFB, EVI5, EVL, EXOC3, EXOC6B,
EXOSC4, F2RL3, FAM114A1, FAM120AOS, FAM131B, FAM167A, FAM169A, FAM171A2, FAM20A, FAP, FASTKD2, FBXL18, FBXO7, FBXW10, FBXW4, FBXW8, FCN2, FERMT3, FEV, FEZF1, FGF19, FIGN, FIS1, FKBP11, FKBP1A,
FLG, FNDC3A, FOXA1, FOXC2, FOXD2, FOXE3, FOXJ1, FOXN3, FPR1, FRMD8, FSHB, FTMT, FURIN, FUZ, FXR2, FXYD1, FZD7, FZR1, GAB4, GABBR1, GABRA1, GABRD, GABRP, GAL3ST3, GALC,
GALNT13, GALP, GALR3, GBA3, GBP3, GDF9, GDPD2, GEMIN6, GEN1, GFM1, GFRA3, GFRA4, GGA3, GGN, GGPS1, GIMAP1, GIMAP2, GIMAP5, GIP, GJA1, GJB2, GJB6, GKAP1, GLE1, GLI4,
GLIPR1L2, GLRA1, GLRB, GLRX, GMFG, GMNN, GNAI1, GNL2, GNRHR, GOLGA4, GOLGA6B, GOLPH3, GPAT2, GPBP1, GPCPD1, GPD1L, GPR156, GPR160, GPR161, GPR162, GPR174, GPR55, GPSM2, GRAP2, GRB10,
GRIN2C, GRIP1, GRIP2, GRM4, GRM5, GSC, GSDMB, GTF2B, GTF2H4, GTF3C2, GUCA2B, GUCY2D, GULP1, GYS2, H6PD, HAGHL, HAO1, HAUS8, HBE1, HBEGF, HCK, HCN2, HDAC2, HDAC9, HEATR4,
HEATR5B, HECW2, HERC6, HES5, HEXA, HEY1, HGD, HGFAC, HHAT, HIVEP3, HLA-C, HLA-DPB1, HMGA1, HNRNPAB, HORMAD2, HOXA13, HOXB1, HOXB6, HOXC12, HPN, HPS1, HRNR, HS3ST2, HS3ST4, HSDL2,
HSPA13, HSPA2, HSPB3, HTR7, HUNK, HUS1, HUS1B, HYAL3, IARS2, ICA1L, ICAM1, ICAM2, IDH2, IDI2, IFFO2, IFI27L1, IFI30, IFIH1, IFIT1B, IFNA21, IFNAR2, IFNK, IGF1, IGF1R, IGF2,
IGFBP1, IGFBP4, IGSF1, IGSF11, IKBKB, IKZF3, IL10RB, IL12RB2, IL13, IL17D, IL19, IL23R, IL32, IL33, ILF2, INA, INS, IPO5, IPO7, IQSEC1, IQUB, IRAK1BP1, IRF2BP1, IRGC, ISLR2,
ISOC1, ITFG2, ITGA11, ITGA5, ITGB8, ITIH3, ITLN2, ITM2A, ITPR2, ITSN2, IVNS1ABP, IWS1, JAM2, JARID2, JAZF1, JMJD7-PLA2G4B, JOSD2, JUND, KBTBD12, KCNA1, KCNA7, KCNC3, KCNH7, KCNJ1, KCNJ16,
KCNJ2, KCNS2, KCNU1, KCNV1, KCNV2, KCP, KCTD11, KCTD16, KDM2B, KDM4A, KHDC1L, KIAA0232, KIAA0319, KIAA1586, KIAA1755, KIAA1958, KIF1A, KIF21B, KIF26B, KIF2B, KIF2C, KIF3C, KIF5A, KIF5B, KIFC1,
KISS1R, KLHDC2, KLK11, KPNA6, KPRP, KPTN, KRAS, KRT1, KRT10, KRT222, KRT3, KRT31, KRT36, KRT77, KRTAP1-1, KRTAP10-10, KRTAP10-8, KRTAP10-9, KRTAP2-2, KRTAP20-2, KRTAP20-4, KRTAP21-2, KRTAP24-1, KRTAP26-1, KRTAP3-3,
KRTAP4-2, KRTAP4-4, KRTAP5-10, KSR1, KYNU, L3MBTL3, LACTB, LAMA5, LAMP1, LAPTM5, LARP1, LARP1B, LCAT, LCE1C, LCE3B, LCN1, LDHA, LDLRAD1, LEMD3, LENG8, LEP, LFNG, LGI1, LGI2, LGI3,
LHFPL3, LHX3, LIF, LILRA4, LILRB2, LIN9, LINGO4, LIPC, LIPM, LMBRD2, LMO2, LMX1A, LMX1B, LRIT2, LRP1B, LRP2BP, LRRC1, LRRC17, LRRC37A3, LRRC4C, LUC7L3, LYPD1, LYPD2, LYPD6B, LYRM4,
LZTFL1, LZTS1, MACC1, MACROD1, MADCAM1, MAF, MAGEA11, MAGI3, MAGT1, MAMDC2, MAN1A2, MANSC1, MAP3K10, MAP3K11, MAP3K4, MAP4K2, MAP4K3, MAPK15, MAPK9, MAPKBP1, MAPRE2, MAPRE3, MARK3, MAS1, MASP1,
MAT2A, MATN1, MBNL3, MBOAT1, MBP, MBTPS2, MCAT, MCM5, MCOLN1, MCRS1, MDGA1, MED11, MED15, MED19, MED28, MED4, MEF2A, MEGF11, MEGF6, MEPE, MESP2, MEX3C, MEX3D, MFAP2, MFGE8,
MFN2, MGAT4B, MGP, MICAL2, MICALL1, MIDN, MIXL1, MKI67, MKKS, MKNK2, MKRN2, MLF1, MMADHC, MME, MMGT1, MMP19, MMP28, MMP3, MNDA, MOXD1, MRPL15, MRPL17, MRPL19, MRPL28, MRPL42,
MRPS16, MRPS18A, MRPS23, MS4A7, MSH5, MSR1, MSRB2, MST1, MST1R, MT1G, MT1M, MT3, MTHFD2, MTMR9, MTSS1, MUC12, MUC15, MUS81, MUSK, MX2, MYBPHL, MYH4, MYL1, MYL12A, MYL5,
MYO18B, MYO1B, MYO1G, MYO7A, MYOG, MYT1L, NAA10, NAA11, NAA35, NAALADL1, NACA, NACA2, NAGPA, NANOS2, NAP1L1, NAPB, NAT2, NBPF3, NCKIPSD, NCOR1, NDUFA10, NDUFA11, NDUFA5, NDUFA7, NDUFA9,
NDUFB4, NDUFS6, NELL1, NET1, NEU3, NFIC, NFIL3, NFKB2, NFX1, NFYC, NGLY1, NIPSNAP1, NKIRAS1, NKX1-2, NKX6-3, NLRX1, NOB1, NOL12, NOM1, NOP58, NOXO1, NPC1L1, NPC2, NPHP4, NPHS1,
NPPC, NR2F6, NR3C2, NRIP1, NRIP2, NRL, NRSN2, NT5C2, NTN3, NTNG1, NUAK1, NUAK2, NUB1, NUCB1, NUDT7, NUMBL, NUP214, OC90, ODAM, ODF2, OGFR, OPRK1, OPTN, OR10C1, OR10P1,
OR11A1, OR13C5, OR1I1, OR1L4, OR1L8, OR2A25, OR2B3, OR2H1, OR51B2, OR51F1, OR51F2, OR52B2, OR5C1, OR5D13, OR6A2, OR6N1, OR7G2, OR8B4, OR9G4, OSBPL6, OSM, OSMR, OSR1, OSTC, OTOR,
OVCA2, OXA1L, P2RX1, P2RY14, P2RY6, P4HTM, PABPC1, PACS1, PADI3, PADI4, PAK4, PAK6, PAN2, PARM1, PARP1, PBRM1, PBXIP1, PCDHA10, PCDHA7, PCDHGA3, PCDHGB7, PCOLCE, PCSK1, PDCD1LG2, PDCD2L,
PDCD6, PDE10A, PDGFRL, PDIA6, PDLIM5, PDZD2, PECAM1, PECR, PER3, PES1, PEX19, PEX7, PFKFB3, PGA5, PGAP3, PGC, PGPEP1L, PGS1, PHKG1, PHLPP1, PI4KB, PIBF1, PID1, PIGM, PIGY,
PIK3AP1, PIKFYVE, PIP4K2B, PITRM1, PIWIL2, PJA2, PKDREJ, PLA2G2C, PLA2G4B, PLA2G4C, PLAA, PLAT, PLCE1, PLEK2, PLEKHA2, PLEKHA5, PLEKHF2, PLEKHG6, PLEKHM3, PLEKHN1, PLXNC1, PMP2, PNMA2, PNMA3, PNPLA3,
POGK, POLR2F, POM121C, POMT1, POP7, POTEH, POU2AF1, POU5F1, PPP1R12C, PPP1R13L, PPP1R1B, PPP1R3A, PPP2R3A, PRAF2, PRAMEF20, PRDM11, PRDM12, PRELID1, PREX2, PRG4, PRKACA, PRKCD, PRKCE, PRKD2, PRL,
PRMT7, PROX2, PRPF38A, PRPF40B, PRR14, PRR7, PRRX1, PRRX2, PRSS53, PRUNE2, PSCA, PSG3, PSMA4, PSMA6, PSMC1, PSMC3, PSRC1, PTCRA, PTER, PTGES, PTHLH, PTK2, PTP4A1, PTP4A3, PTPN14,
PTPN23, PTPN9, PTPRA, PTPRM, PTPRZ1, PTRH1, PUF60, PUS7, PXN, QPCT, QRICH1, QRICH2, R3HDM2, RAB11FIP1, RAB1A, RAB21, RAB22A, RAB33A, RAB6A, RABGEF1, RAD17, RAD54B, RAET1L, RALGDS, RANBP3L,
RARA, RASAL3, RASGRP3, RASL12, RASSF3, RASSF5, RASSF6, RBAK, RBM11, RBM14, RBM15, RBM17, RBM22, RBM4, RBM45, RCAN2, RCC2, RD3, REEP2, REV1, RFTN2, RFX4, RGL3, RGMB, RGN,
RGPD6, RGR, RGS10, RGS22, RHOD, RHOQ, RHPN1, RILP, RIMBP2, RIMS1, RIMS3, RIN2, RLF, RMND1, RNASEH2A, RNF112, RNF113B, RNF13, RNF138, RNF14, RNF141, RNF222, RNF31, RNF41, RNF8,
ROBO4, ROCK2, ROR2, RPA1, RPF1, RPF2, RPL10A, RPL31, RPRML, RPS19BP1, RPS26, RPS27L, RPTOR, RRAGA, RRAS, RREB1, RRM2B, RRP9, RSPH3, RSPH9, RTKN, RTKN2, RTP2, RTP3, RWDD2B,
RYR3, S100A11, S100A5, S100A6, S100A8, S1PR1, SACK1F, SCAMP3, SCAPER, SCG5, SCGN, SCIN, SCNN1D, SCRIB, SDC1, SEC11C, SEC24A, SEMA3B, SEMA6B, SENP3, SERINC3, SERPINC1, SERPINH1, SESTD1, SGIP1,
SGK3, SH2D4B, SH2D6, SH3BP1, SH3PXD2A, SHPRH, SIAH1, SIGLEC1, SIGLEC10, SIGLEC14, SIRAL1, SIRT6, SIX3, SLAMF6, SLC11A1, SLC12A2, SLC12A4, SLC15A2, SLC15A3, SLC16A10, SLC16A5, SLC16A7, SLC16A9, SLC23A2, SLC23A3,
SLC25A37, SLC25A38, SLC26A6, SLC2A3, SLC30A3, SLC30A6, SLC35B2, SLC35E1, SLC36A3, SLC38A2, SLC38A8, SLC43A1, SLC44A4, SLC46A3, SLC4A11, SLC4A2, SLC4A5, SLC4A7, SLC6A15, SLC6A17, SLC7A10, SLC7A8, SLC7A9, SLC8A3, SLCO1C1,
SLCO2B1, SLCO4A1, SLFN12L, SLITRK3, SLPI, SMAD4, SMAD9, SMAGP, SMARCA5, SMARCAL1, SMC5, SMR3A, SNAPC1, SND1, SNF8, SNRNP40, SNRPD2, SNRPD3, SNTB2, SNW1, SNX11, SNX20, SNX29, SNX3, SOBP,
SOCS1, SOCS7, SORD, SOX11, SOX13, SOX15, SOX6, SP2, SP8, SPAG17, SPANXN1, SPATA6, SPATA9, SPATS1, SPCS1, SPDYE1, SPEM1, SPMIP8, SPON1, SPTLC3, SRPK2, SRRM4, SS18, ST6GALNAC3, ST8SIA6,
STAB2, STAC, STARD4, STARD8, STH, STK32C, STK40, STMN4, STUB1, STX11, STX1A, STX1B, STXBP1, SUB1, SULT1C3, SUMF1, SUN3, SUOX, SWAP70, SYNGR2, SYTL2, SYTL5, TAAR5, TAB1, TADA2B,
TAF15, TAF1C, TAF1L, TAF9, TAGLN3, TAS2R10, TAT, TAX1BP1, TBC1D12, TBC1D7, TBPL1, TBX6, TCF15, TCF4, TCF7L1, TCHP, TDRD9, TEK, TET3, TEX101, TEX261, TFAP2D, TFF1, TGFBI, TGM3,
THOC1, THOP1, THSD1, TIAL1, TIAM2, TIGD3, TIGD5, TIMD4, TIMM13, TIMM8B, TIMP2, TK2, TLK1, TLR10, TM4SF20, TMBIM1, TMC4, TMCC1, TMCO2, TMED1, TMEM114, TMEM115, TMEM132C, TMEM138, TMEM14B,
TMEM14C, TMEM150C, TMEM151B, TMEM168, TMEM170B, TMEM174, TMEM179, TMEM184A, TMEM201, TMEM229A, TMEM231, TMEM33, TMEM39A, TMEM39B, TMEM41A, TMEM42, TMEM63A, TMEM92, TMEM95, TMPRSS4, TMSB4Y, TMTC1, TNFAIP6, TNFAIP8, TNFRSF8,
TNFSF10, TNFSF11, TNFSF15, TNKS2, TNMD, TNNC1, TNNI1, TNNI3K, TNNT3, TOB2, TOM1, TOMM20L, TOMM40L, TOMM7, TOP2B, TOR2A, TP53I11, TPM1, TPP2, TPRKB, TPSG1, TPX2, TRAF3, TRAFD1, TRAPPC9,
TRHDE, TRIM14, TRIM25, TRIM26, TRIM31, TRIM38, TRIM40, TRIM47, TRIM6, TRIM72, TRIML1, TRNP1, TRPC1, TRPV2, TRPV6, TRUB2, TSC22D4, TSLIG3C, TSPAN16, TSTD2, TTC28, TTC29, TTC9B, TTPAL, TTYH2,
TUB, TUBA3D, TUBAL3, TULP3, TXNDC11, TXNDC5, TYR, UBA3, UBAP2, UBASH3A, UBC, UBE2G2, UBE2R2, UBE2V1, UBL4B, UGGT2, UGT8, UHRF2, ULBP3, UMPS, UNC50, UNC5A, UQCR11, USP20, USP22,
USP27X, USP28, USP39, USP45, USP49, UTF1, UTRN, VCX3A, VEGFB, VPS13B, VPS29, WARS2, WBP2, WDFY2, WDR24, WDR37, WDR70, WDR72, WDR83, WDTC1, WFDC11, WNT2B, WNT9B, WWC2, WWTR1,
XKR8, XRCC1, XRCC2, YJEFN3, ZAN, ZBED2, ZBTB1, ZBTB10, ZBTB16, ZBTB47, ZCCHC3, ZCCHC8, ZDHHC15, ZDHHC18, ZDHHC4, ZDHHC9, ZFAND6, ZFP2, ZFP28, ZFP41, ZFPL1, ZMAT4, ZMIZ2, ZMYM2, ZNF132,
ZNF205, ZNF224, ZNF254, ZNF273, ZNF281, ZNF320, ZNF354C, ZNF384, ZNF404, ZNF419, ZNF420, ZNF439, ZNF446, ZNF451, ZNF460, ZNF512, ZNF517, ZNF518A, ZNF544, ZNF556, ZNF573, ZNF607, ZNF625, ZNF627, ZNF688,
ZNF691, ZNF704, ZNF706, ZNF711, ZNF735, ZNF747, ZNF764, ZNF765, ZNF775, ZNF837, ZNF845, ZNF85, ZNF883, ZNF92, ZNF93, ZNHIT6, ZNRF3, ZP4, ZSCAN20, ZSCAN23, ZSWIM2, ZSWIM6
